Organism: Homo sapiens
Source: Alliance of Genome Resources disease annotations
Evidence codes: IAGP association of genotype and phenotype

Associated genes (1):
- FSHB (follicle stimulating hormone subunit beta): implicated, IAGP PMID:8220432

Further genes annotated to more specific terms (1):
WNT7A

Disease: amenorrhea
A female reproductive system disease that is characterized by the absence of menstruation.
Identifier: DOID:13938
Synonyms: absence of menstruation; amenia; postpartum amenorrhea; postpartum amenorrheas; primary amenorrhea
Parent terms: is a female reproductive system disease; is a Menstruation Disturbances
Child terms with annotated genes: Schinzel type phocomelia (1)
